microRNA set: Elovl6
Species: Mus musculus
Database: miEAA, NPInter mature

microRNAs (4):
mmu-miR-704, mmu-miR-1970, mmu-miR-6240, mmu-miR-592-5p
